Transcription factor: PHF5A (PHD finger protein 5A) (part 1 of 3)
Species: Homo sapiens
Database: TFLink, small- and large-scale evidence

Targets (7611):
ATAD5, DIXDC1, PIGP, TMEM139, TGM2, LRMDA, BUD23, GNG4, CRIPAK, TENT5A, GAS2L3, FAAH2, MTARC1, CYB5A, CIT, CPQ, RTL10, LRRC28, ENTPD2, COPS7B, ADRA1D, TRMT2A, ITM2C, POLR2E, SRFBP1,
TGFBR1, ELOF1, RC3H2, TMEM150A, CTSB, RPL12, LATS2, PDHX, DEPDC5, ZNF136, TINAGL1, EDRF1, CHCHD2, MACROH2A2, KDM5D, POLR3C, RAD9B, RIMOC1, ERCC3, UXS1, FSD1L, ZEB1, GDI2, SNTA1, ADAMTS17,
ATP6V1B2, RNF14, RIOX1, ZNF385C, IRAK2, RABAC1, C4BPB, MRPL18, DHPS, PGAM5, CCAR1, DENND10, UCK1, CORO6, ARIH2, NHSL3, TDRD10, DSP, ARHGAP1, IGDCC4, PET100, SMG6, KCND3, AQR, UBR2,
NDUFAF4, CELF1, CKLF-CMTM1, UNC93B1, IMP4, FGF8, POLR3K, IL11RA, SLC9B2, GALK2, GNAI3, VMP1, FRAT1, MRPL11, EPS8L2, SCAND1, SEMA3B, ZNF816, STAT2, SLX9, SUDS3, DNAH11, EIF2B3, TRBV14, NPAS1,
TRMT1, OTUD4, CDC37, CABP1, TRIM47, ZNF300, HAVCR1, ZNF580, CRLS1, LMTK2, MAP7D1, SNTG1, PUDP, ACSM1, DHX15, ATE1, SHBG, KIAA1586, ZNF473, TP53I3, CDIN1, EXOC6B, BCL3, ARF3, TOM1L1,
SLC39A14, SBNO1, WDR11, EXTL1, IRF3, C9orf72, TK1, KCNQ2, KDM3A, TTLL5, PLS1, PDE4A, ILF3, ACADM, FANCA, MAGIX, WDR59, NDUFB8, MRPL33, RHEX, BNIP3, POMK, ZNF843, TEX264, SF3B6,
TSGA10, VILL, FNIP2, TMEM258, CAB39, ZMYM5, KIF23, IGF1R, SAMD3, USP7, SLC35F1, USF1, GPS2, SRRM5, PABPN1, DGKI, KXD1, LRRC34, TEF, MYO9B, SHC2, TDP1, POM121, C21orf58, PPP3CB,
SMAD5, ZNF24, STEEP1, PRKACA, NUDCD2, ALDOA, ALDH1L1, UBN2, ZNF575, OSR2, SLC23A1, PSMA2, FREM1, FMC1, GOPC, RPS15, ARK2N, LIPT1, MAMDC4, ZNF460, ZGPAT, PWP1, TRIM69, ZNHIT1, METTL27,
GPN3, FBXO2, TESC, SAMD11, SUPT20H, HSPA4, GPR108, CSK, TEDC1, ABCC3, THOC6, NAGLU, SLC38A10, SYBU, ACTA2, INKA2, ZNF484, PPP1R26, PASK, PHAX, OGDHL, SRRM1, WDR25, RHBDF2, LOXL3,
PHLPP2, KANSL3, CHPT1, FBXO7, PSMC3IP, ZC3H11A, LSS, FGF11, EMP3, ITFG1, SCAMP5, CUL4B, PRKCQ, KSR1, E2F8, ZFP30, SIAH2, PREP, TEAD1, ANKRD39, OPRL1, CA11, IGF2BP2, ANKRD18A, CHD8,
GRAMD4, MYBPHL, MPC2, BBX, SPOP, TCAF1, ITIH2, MRPL22, GRIPAP1, PKN2, ARPP19, CDK2AP2, BRD3OS, MPZL1, PNP, VRK3, NCBP3, USP10, SRP68, C19orf44, TPM2, PAOX, GATD3B, POU2AF1, SRSF7,
POGK, VARS1, LPCAT4, TMPO, ANAPC15, SDK2, NUP35, UBE4A, CPSF3, ZNF611, RRBP1, MAPK8IP2, EFCAB13, TPM4, SPP1, STARD6, AFG2B, NEMP1, NDUFC2, PCSK5, NR4A1, EMC8, ITPKA, CARS2, PITPNM1,
MPC1, AKAP8, RDH12, GNAS, RBM12, ATL1, PKD1, EFHC1, YIPF5, THAP1, VIRMA, TFB2M, HSD17B6, PDIA5, GRAMD1A, RAPGEF5, ZBTB34, NLK, CHURC1-FNTB, CSTF3, TNFRSF10D, EZH2, RLF, WDR24, RPS29,
ZNF511-PRAP1, NKIRAS2, HIC1, XRCC3, ATXN7L2, IFIH1, SCGN, NME4, ZNF174, TAB1, CDC26, MAPK8IP3, NCBP2, AHDC1, MOCS3, LRRC47, DSTYK, SCAP, ERCC6L2, RSAD1, CNOT10, FASTKD5, CTBP1, ING1, DLL3,
ZNF423, DNAAF4, NR2C2, CASD1, CLOCK, DUSP7, ZCCHC7, SYT7, EMC1, ZNF836, NRDC, RBM25, SMG1, RFC4, DARS1, CEACAM1, DSC2, PTPRM, AAMP, FAM219A, EPN1, WASHC2C, SPCS1, ZSCAN10, NGLY1,
TPCN1, PDK2, PAPOLG, KTN1, UPP2, SNRPD1, ERLEC1, STXBP4, ZFHX2, SELENOM, UBE2L6, TNS1, MUS81, MLKL, ZNF282, MYL5, CNTNAP2, ARMCX5, LGALS2, FCGRT, DYNLT2B, DNAJC12, PRMT9, H3C1, FAM120AOS,
WDR20, CAPZA2, SLC60A2, FAM110A, SLC11A2, CSNK1G3, MTG2, TMEM181, ZNF789, KCNK12, KCNK7, SYN3, NELFE, CAPNS1, NDUFS4, ESYT3, XAF1, NLGN2, ZNF621, MRPL24, ATP5F1D, MTERF1, SERINC2, PIGC, ANKRD40,
NBR1, JUP, EIF4EBP2, ALG8, TBCE, TUBGCP3, NENF, MC5R, CARD8, ATP5MC3, FBXO22, SBF1, FOXA3, PHKB, ITM2B, MORN1, MIA2, TCF12, KCTD14, TFF3, COG4, PSMB6, PNRC1, MVB12B, ZNG1A,
RINT1, TOP3A, ZNF548, ZMPSTE24, LIN28B, SLC35B1, EIF2D, C2CD2, FGD3, STYXL1, SHF, CLCC1, LASP1, SEPHS1, PAK1IP1, SRRM3, ABCB9, RPRD2, RBMX2, TSN, PPP2R5E, SKIC3, STAT6, FAM114A2, DGAT2,
TMCC3, ZBTB45, HSD17B11, KLC1, GDPGP1, STPG1, PLXDC1, POLR1G, LYRM1, KMT2B, ORAI3, TLDC2, CES1, ARHGEF1, CLASP1, GAN, YWHAH, PKD1L2, ZNF250, CDK13, PDCD2L, PRMT2IP, MRPL1, LRRFIP1, SYMPK,
HSD11B1L, HNRNPF, PSMB7, CD164, CCDC83, MRPL28, HSF2BP, CD2BP2, DRD3, KDM6B, PIGK, AKAP3, TMEM123, DRC8, TMEM237, PRMT5, HSF4, PARP11, HOXD3, TEP1, CIP2A, GNB1, SEC61G, IL22RA1, DCLRE1B,
CHST13, LMBRD1, SSUH2, RPS17, HGSNAT, KCTD19, SP140L, MTERF4, SLC24A1, HEXB, RCAN1, KIF14, UBE2Q1, PPARA, PEX14, CHST12, P4HB, UBR7, ZBED6, CIMIP6, ZNRF3, IFT57, ZNF283, SP6, GPS1,
TCP1, GDF9, CFAP206, CALD1, ART4, SIPA1L3, ARMC6, SCYL1, PDK3, CYB5B, OTUD6B, GNB1L, CALM3, WARS1, URGCP, CLDN16, TM9SF3, RNF141, F7, MRPL49, GANC, VPS29, PCIF1, EIF3E, RPP14,
MAT1A, TRABD, PEX39, DNAAF19, TMC8, VTN, FBXO28, ABT1, ALDH3A2, FBXO15, TUBA1C, RPL11, BLOC1S2, IQGAP1, ADH5, COX7C, PLCXD1, WIPF2, ZFAND2B, PKMYT1, GON7, HEMK1, COPS5, POP1, GLOD4,
ADCY9, HDAC5, ZBTB41, NDUFC1, CD80, SYNE4, TSEN34, RNF13, EEF1AKMT4, HS3ST5, NOXO1, TXN, TAF2, WDR83OS, UBE2B, AANAT, SMIM26, NDUFAF2, LMAN1L, SLC30A1, UQCR11, MAPK13, TTC39B, ZNF692, TERF2,
AGMAT, PSMD10, TARS2, PINK1, DNAJB2, NDUFV3, IFT70B, TRIR, WDR62, DDX18, HMG20A, APIP, AHNAK, SLC35E1, ALKBH3, ARRDC4, ZSWIM3, ANGPTL1, TRUB2, TCTN3, ATP13A1, ALG1L1P, ITIH3, STOML2, LENG1,
TEX10, GJC2, PSMC2, SVIL, PRP4K, ATG101, ZNF737, KIZ, FOXP4, PPP1R15B, STX1B, RNH1, ZFYVE28, MMP15, UBXN2A, IKZF4, PHLDA1, XBP1, NME1, SUSD3, FASTKD2, PCNX3, RABGEF1, AKAP17A, MYOM1,
LEMD2, NDUFC2-KCTD14, GABARAP, FXN, TAF4, P3H3, PEX3, ZNF322, RP2, ZBTB1, DDX17, ARSK, MCMBP, SMPDL3B, MTMR14, MCM2, LPAR6, GPCPD1, HAGH, ALDH3B1, PTGR2, TTC19, NXF1, TMC6, LIAT1,
NAT14, PKD2, PKIG, HNRNPC, KDM4D, TSC1, RANBP1, FERMT1, HNRNPAB, TMEM219, MCTP1, UBAP1, TSNAX-DISC1, AP5M1, KIF18B, ZNF614, TMEM127, HCFC1R1, DLGAP4, MAP4, KANTR, OXSM, SACK1D, EIF6, TRAV2,
EZR, GATC, SLC26A1, NCOA3, HPS6, C1GALT1, CENPB, TMEM120A, PTK2B, TSSK6, DHRS2, GLCCI1, BCDIN3D, ARL8B, BCAR3, UBA2, GRIA2, ZNF316, KLHL23, NEK5, INPP5B, PGRMC1, RBBP6, MBIP, CLDN23,
RNF7, MRPL19, LSAMP, TXNL1, PSTK, PACS2, STXBP5L, DIPK1A, FZD4, EDA, ABHD4, PTPN11, MYCBPAP, WDR70, THBS4, RPS26, PYURF, PGM3, TP53, SMC5, CFAP276, PRIM2, NEURL2, YLPM1, PPIF,
RNASE4, F2, HAGHL, LAMB2, PYGL, OXNAD1, SEC61A1, RELT, MICU2, EGLN2, STOML1, TYW1B, WWP2, RPN1, MRPS27, CUEDC2, RNASEH2A, VPS35L, CCDC59, PER2, OST4, GSS, NEU4, INAFM1, SNRPB2,
CDYL, ZNF318, SLCO2A1, MORF4L1, ACER3, PLIN2, NOC4L, ARPC5, GNL3, FOXN2, SH2D2A, TUT4, DEPDC1, IKBKE, C1orf105, MLF2, HES6, EIF4A1, STRBP, THTPA, STARD10, EIF3B, MTSS1, FAM135A, IL5,
LAMP1, ZDHHC4, TRMT61A, FNBP4, ACSL3, BRD1, NAE1, RO60, POLR2H, BIK, DCTN6, ADO, DCTPP1, VPS54, OXA1L, CYP1B1, PHF11, CDC6, TPK1, SNX29, PSMC4, TMEM272, ATN1, THAP4, RPL13,
FRYL, BRAF, YTHDF1, LNPEP, SEC14L1, CHGB, ZDHHC3, PRSS23, HNRNPH2, PGS1, ZNF14, CHN2, PRDX6, GGA1, RABGGTA, CWC27, MED12L, RNF166, JTB, ZFAND5, BTBD9, ARHGAP5, PNPLA2, AKR1B10, KIF27,
QTRT2, DHX36, CWC15, WAC, DDX59, CYCS, CARNMT1, KANSL2, SNX1, DNAAF11, ATR, BLOC1S6, HEMK2, ABCA6, RND2, TRAF4, TRAPPC5, HSBP1, TMCO1, SIAH1, ARFGAP1, ITIH1, PDXP, TMEM115, PROS1,
CNOT6, ACTR3, NEU1, CYB5R4, MGAT1, CHCHD6, FLT3LG, GDE1, TRIM9, ETFA, OSCAR, NOP53, PCBD2, PDRG1, ABCC12, KAT8, SNRPD2, ENTPD8, UCK2, SNRPE, MBNL3, CRACR2B, GLYR1, ORAI1, ST13,
FADS2, UBE2N, OSBPL11, NECAB3, YAP1, PROCR, TEX38, MDP1, COPA, UROC1, COPS4, HMGCL, TNRC6C, SP100, CRCP, L3HYPDH, RIDA, GIT1, PPOX, KNSTRN, EGLN3, FGD4, LAMA5, MVP, CLDN15,
TMEM51, MEAF6, PRDX4, GSTA4, GASK1B, STAT1, ANGEL2, PON2, ARHGEF17, SLC39A8, KRT8, UBE2D1, ZNF561, CMTR2, TTC9C, POMZP3, LIMA1, TYW2, CTNNA1, TRIM14, FBLN1, TRMU, CFAP57, SLC25A51, DCP1A,
RBPMS, ZMIZ2, SLC26A2, DHCR7, RABL2B, NUCKS1, AK9, API5, NAA30, ABCC1, TTBK1, TEX2, PACRG, RAB11FIP1, AP2A2, HSD17B2, ZMYM6, SMIM13, PHTF2, USP30, DNAJC18, RNF185, OGFOD2, ERI1, MBD1,
CGREF1, SLC52A2, TFG, WDR91, TAF13, ATP5MF, BNIP3L, UBE3B, MDC1, PIGH, JARID2, FKBP3, WDR81, PDE12, BCL9L, PTCD1, HGD, TAFA4, CHMP4C, UBP1, TRMT6, SNORC, ASIC1, SPG7, ATXN1L,
IMPA1, PRKRIP1, DMGDH, FLOT1, FTCDNL1, SPTLC1, SUV39H1, PER1, TFDP1, WTAP, DPYSL2, CWF19L1, SIDT2, PLEKHG4, CENPT, RPS3A, SPAG8, PSMC5, TRIM26, TBC1D19, UNC13D, HDAC1, TMEM41A, C2CD5, CDC42EP1,
AP4B1, PRRT2, ISG20L2, GDF15, NDUFS2, NME2, BORCS5, CCDC175, ELL, MC1R, TRIM27, NOP2, MYBPC2, HEXA, RNASEH1, OSGIN2, PAFAH2, PRPF38B, LIG3, DNAJC25-GNG10, ATAD2, USP32, ZNF740, NFATC2IP, MPIG6B,
MORN4, KCNB1, SOX2, PCDHB14, ZACN, VNN3P, RABGAP1, EIF4EBP1, GINS4, MED28, RBFOX2, EZH1, PYROXD1, CBLC, ERI2, PCDHB9, ERBB3, PATZ1, TPI1, CALCOCO1, GK, CMSS1, RGS14, KIAA1217, STARD3,
RPL13A, CEBPA, TEX9, RNF10, ALPL, NUCLEOLIN, POLR1F, DYNC1I2, DRC7, LSM14B, TM4SF1, GPKOW, RCOR1, FANCI, NT5DC3, HM13, MOV10, HAAO, TIMM9, MORF4L2, PIK3CD, NUP160, RPS27, TRIM37, BUD13,
CCDC12, PDK1, VPS13C, SPINK4, FUNDC1, STX10, ZNF564, FST, CES3, CD2AP, CHMP4B, STK10, CCAR2, RTCB, FBXL9P, SRCAP, TMEM167A, SLC25A30, PTPRA, AIDA, SASH1, UBE2C, ESS2, ZNF445, TAB2,
UBE2K, ZNF284, TMA7, TSPYL1, MDK, UTP18, PARD6B, HSPG2, MTOR, PLEC, CSF3R, STMP1, RPIA, PLXNB2, IFI35, PIP4K2C, LITAF, DHX38, UQCRQ, BATF2, FBXL6, SYNRG, C6orf136, FOSL2, TSACC,
DUS1L, FAT1, EBF4, SOCS3, SCRN2, SARS2, ATG16L1, GID4, TMX3, SLC25A48, NFRKB, NHLRC1, KIAA0753, EWSR1, TMEM267, HSPA2, ERV3-1, DAPK3, SRSF5, TNFRSF21, AP1G1, WNT1, LSM7, MYH9, TANGO6,
ATP8B1, PRKAG1, TXNRD1, DYNC2I1, COMMD3-BMI1, LRG1, PPP1CB, BPIFB2, TIPARP, RAB3IL1, H2AZ1, CENPU, LMAN2L, ACY1, ZNF142, SMPD4, IKBKG, UCKL1, AHSA1, NDUFS6, TENM3, HYPK, SCARB2, COA8, DYNLT4,
ARMC7, VAPB, C4BPA, SLCO4C1, GLA, MPHOSPH6, WNT10A, TAFA5, MSL2, C19orf12, DORIP1, GBA1, DERPC, WDR77, SLC2A2, CNEP1R1, CRYZ, EXTL3, RARG, WDR44, VPS37B, EPAS1, ZBTB25, ZNF248, WSB1,
RRAGB, YRDC, PLCD3, KBTBD2, ZBED8L, PCTP, GHDC, EVI5L, IQGAP3, TMEM234, DVL3, FSAF1, GUF1, YPEL3, MFSD8, ZFR2, MRPL45, CACNG2, ZNF554, SCML2, TENT4A, BZW1, DAPK1, FAM107B, TXNRD2,
SLC38A12, GREB1, DRC4, SMCR8, HARS2, ZNF532, POLR2G, KRI1, TOR3A, PIGV, SERPINA3, SLC22A4, IPO7, PTPRN, GLUL, TM9SF1, UFM1, DDX39B, PRDM10, ZDHHC1, RPS14, CYP2D6, ESF1, LMTK3, PDZD7,
POLR3E, ECSIT, CCDC144NL, ODAD1, CBLL1, AGPAT3, FSIP1, POR, DMAP1, LRIG1, ERBIN, ST3GAL6, MTMR12, RRAGC, ZHX3, OSBPL7, RPS27A, IGF2R, SLC29A1, SHROOM1, PDZD11, IBA57, ZNF106, ZDHHC7, CTNNBL1,
PPM1F, ALDH1A2, ACTR8, SLC9A7, GHRL, TFPI, ANXA11, YOD1, NUP133, CIRBP, ZBTB17, BBS2, DCAF4, INO80B-WBP1, ATPAF2, INO80C, MGST3, FBXO17, CDS2, UCP2, PAFAH1B3, PTPN9, PIP4P1, CD300LG, DUS2,
ELK4, FZD1, GTF2IRD1, ANKRD36, ENTREP3, STYX, MISP3, VSNL1, PDCL3, TOPBP1, NUP43, PCSK6, ABHD14A, TMT1B, ZBTB4, THRAP3, ZNF398, PTPRG, TRAPPC10, LOC102724159, MFF, RNF19A, MAP3K12, PIK3C3, MKKS,
SPATA2L, PGAP4, CEP83, PLA2G6, EEPD1, FGL1, WRN, EPB41L2, NFIB, CPEB4, ERCC8, SCAF1, KCTD9, USP4, HIPK3, POM121C, DNAJA2, DNER, HBP1, VDR, CCDC183, CLUH, GLO1, RASA2, CATSPERG,
SLC25A36, FAM171A2, GORASP2, VPS35, MRM2, CEP295, POLE, SCYL2, KLLN, SPIN3, ZNF823, PTPN4, ZIK1, ARSF, SLC17A5, USP13, TMEM183A, YAF2, POLG, ZNF782, CYP8B1, MCM4, ZBTB18, DUS3L, POTEF,
DEAF1, RBM27, TNS2, MAML3, TSEN15, A1BG, LGMN, AHR, TYSND1, RHEBL1, SGF29, ATXN3, UBL7, ARV1, SERF2, SLC4A11, SPATA20, ACYP2, FAM220A, CCDC74B, TUBGCP5, EIF4E2, RFC1, GPAA1, DNAJC19,
RPL34, EVI5, CORO2A, ACOT7, SPC24, INPP5D, CCNT1, GPN1, USP5, FAM24B, DCAF6, INTS7, KHNYN, NR3C1, GRIK4, NDST2, ARCN1, FAM174C, TMEM238, FAM47E, GLRX3, TMED3, TRIM5, CRIP3, ANXA4,
DENND5A, AFG1L, MYH7, RHOC, CBX8, KIFBP, RUFY4, SLC35E2A, EGFL8, PRR13, SCRT1, UXT, UTP14A, PICK1, DENR, RASSF2, DAGLA, SDCBP2, ZBED4, ADAM9, TMEM69, ROBO3, NUDT4, NKX2-1, CHD9,
KIF3B, GLDC, SLC22A23, ADAMTS6, ABR, NSMCE1, INTS12, TIGD2, HSD17B14, NPRL3, OSTM1, INO80B, CREB3L4, FOXN3, SH3GL1, TIMCC, SAFB2, TMEM131L, COCH, TMEM120B, ERICH1, SLMAP, H1-4, ZBTB3, ZNF623,
STXBP3, NCOR2, ZBTB49, LRCH3, NSRP1, DHODH, RPF1, STK4, ESD, EFTUD2, LGALS8, PRKAB1, ZNF3, ZNF627, ATF6B, MEX3D, MIEN1, TMEM259, TTC16, TTC31, NCOA4, PUM1, VMA22, RALGAPA2, MBD3,
EIF1AY, MAP2K2, INF2, KAT6B, FANCE, PLEKHH1, TUBB3, GTPBP4, CCDC192, SNX8, ESCO2, GNPAT, ZDHHC8, RASSF6, NABP2, RAD21, PHC3, UBR1, MAT2A, LCA5L, LRSAM1, IMPDH1, ANXA9, ATP5MC1, DOK1,
AP2B1, BBS7, CIAO2B, CDK2, NDUFAF5, SMOC1, LYL1, COQ6, ERMAP, FRA10AC1, TOMM22, BARD1, MYCBP2, POLR3H, CCT7, RHOB, DUS4L, H1-0, CFAP221, TMEM175, EPHX1, DNAJC25, CDK5RAP1, HSPA6, POC1A,
PI4K2A, MPV17, FGFR4, FECH, CREB3L2, TOP1MT, C1QL4, FLRT3, CCDC25, SP3, BLTP2, APOBEC3C, CCM2, FERMT3, ITFG2, CCDC77, DENND3, KLHL2, AFTPH, ZNF207, STC2, AOC3, BAZ1B, DTL, MFSD11,
MAPK3, XKR9, UTP4, ECI1, CCND1, SLC44A4, TDG, SRSF4, ANP32A, CLCN6, RNF139, DNAJA3, PPP1R15A, RNPEPL1, UTP15, SERGEF, PSEN1, TUT1, DPM3, DHRS13, SREK1IP1, ENTPD6, DLC1, SNRNP25, CREBBP,
RBM5, MPP2, ATOH8, NBPF12, B4GALT3, CDK4, PNPLA3, ARSA, STRN3, CDK11A, SDHAF4, RANGAP1, MZT1, ANXA6, SMLR1, ARL6, BKGD, PMS1, RANBP3, KDM8, ZER1, ZNF222, TUBGCP2, DHX9, ZZEF1,
WDTC1, METTL5, PAAF1, FBXW8, KRT10, ACYP1, HSPA13, RNF145, CLPB, PCCB, KIFC2, TLE1, MGME1, CHMP2A, ZNF788P, SSRP1, PRKDC, SH3D19, SEC23A, ADHFE1, TMEM98, C12orf43, TMEM266, ZNF761, TLK1,
RAD50, SPTLC3, UBA52, STEAP2, PLXNA3, SNU13, CPT2, MLH1, AMT, AUTS2, ZNF57, GATM, ARMCX6, AASS, KCTD16, HRH3, ARNT, POLR2J, XPNPEP3, CAST, GRHPR, PSPH, KIF12, AHI1, PACS1,
HNRNPH1, SEPTIN9, KTI12, BUB1B, GRK1, OPA3, WWC2, FBXO34, ABCA1, ZNF781, DSE, EIF3G, LAMTOR1, VPS13D, ETV6, NCAPD3, LRRD1, TMEM41B, KHDC4, SLC68A1, UBN1, MINDY3, APP, RPRD1A, CEP135,
NUP42, PLEKHM3, SYN1, TCF7, ARID5A, FRS2, UQCC5, PANK4, DVL2, TMEM198, CBX2, PHF1, SULT2A1, DPH3, DDX47, CDC42EP4, TNFAIP1, CDK5, CIZ1, PRUNE1, HNF1A, IQCE, STX2, ISG15, RAP2A,
ERCC6L, ZBTB12, OTUD7B, TXNDC5, ALG2, ANLN, BRI3BP, TRPV3, TXNDC15, RAD51D, TRNP1, PABPC1, TMEM94, HDAC4, TMTC2, TJAP1, LRTOMT, XRCC1, PAFAH1B1, SVOP, HMSD, RER1, GJB1, RAB21, LYSMD3,
NDUFAF6, TTLL12, CIMIP5, THAP11, TM9SF4, CCDC51, EML4, HECTD1, CHD2, CPSF7, TCP11L2, SNAP23, KIAA0513, HHEX, SLC67A1, ACTN2, SMO, CSAD, RBM33, COX7B, KLHDC3, DUSP3, IKBKB, ID3, ZNF585A,
SMG5, CENPE, ZDHHC18, PARP9, KMO, RPLP0, SPAG4, POLH, LSM11, TRAPPC8, COBLL1, AREL1, SLC9A1, PSMB8, NANS, ESRP1, YIPF6, ELMO1, AMBRA1, SLC39A13, SOD2, CAAP1, SNIP1, ACADL, MTHFD2,
ZMYND8, KCTD5, CHRNB2, PRKAR2A, EIPR1, BTK, POLR2M, TPD52L1, TMEM216, PDCD2, ZFP36, ST6GAL1, TCF7L1, SENP6, CRK, SLC75A1, LRP4, LDAF1, WASF1, MAN2A2, DLST, PPIL4, GAB1, ZSWIM4, PTPA,
NUBP2, C5AR2, IQCH, COPS6, ZNF71, MRPL34, SLC46A1, AJUBA, MARK4, ACAP3, MAPDA, NR6A1, NHSL1, SERPINF2, RNF149, MT1X, H6PD, FARS2, LAPTM4A, WDR83, NDEL1, TMEM209, FAM3B, PFKFB2, LRRC36,
ELP6, HMOX1, ZNF778, TIPIN, SZT2, IKZF3, ATM, BDP1, UPK3BL1, ZBTB43, GFI1B, TLL2, WASHC3, SFT2D3, CCDC24, TMEM114, KLF6, ZNF280A, BAG3, SLC39A10, ANGPTL8, KLHL20, HGFAC, TSLIG1, RAB27A,
ST7L, ADIPOR2, LSM5, LAMTOR3, ACO1, ING3, TAOK2, POMP, BCAS4, RETREG2, ILRUN, ADRM1, RGPD8, ZNF266, KRABD5, CEBPZOS, DNAAF3, CEBPB, DNAH10, NRAS, RAD1, RNFT2, SORBS1, PSME3, PSMB4,
SPOUT1, HJURP, C1orf167, DTNA, EFCAB12, EIF2AK3, PCCA, MASP1, RAP2B, SCLT1, PLPP5, CTU2, CDR2, TDP2, ARHGAP12, NBEA, TMEM179, KCTD3, HSPE1, MAF1, SMAD3, CASK, ABCA5, HSD17B7, RHOT2,
CFAP410, RBM39, PRKCA, MINDY1, RBBP9, DCAF11, ZFP37, ATG14, STEAP1, SSC4D, DOCK6, TRARG1, ETFRF1, FBXO44, SLC25A24, RASL11B, TM9SF2, SLC16A13, NDRG1, CLDN14, RNF20, MAML1, TPPP3, PLEKHA8, CORO7,
ATAD2B, PARP2, FAM229B, RBM12B, HES1, ITGB7, CTDSP1, MMUT, ATF6, GPD1, CCNJL, LETM1, ZMAT5, PTGES3, ING2, PARP4, ZNF696, AGPAT2, WBP1L, NRL, PPCDC, MAPKAPK5, RNASEH2C, TMEM33, TAF4B,
DKKL1, MAT2B, RRM2B, H1-10, CDKL4, TIMM23B, SRSF2, TBC1D2B, ZNRF1, SPAST, PXK, MYOM3, PSMD7, PDE4C, NBPF11, ASPHD1, LRBA, MRPS30, PBRM1, LSM12, CGGBP1, ARL6IP5, TOMM5, PDE6B, DGKE,
TTC17, SCAF11, COL16A1, THAP5, MLLT6, PRDM4, SLC29A3, ABCB7, KRABD2, PBX2, PARN, CEP70, NUP50, ARB2A, XRCC2, PSMD3, SDC2, SAMD14, NUDT2, OSBPL6, WFS1, DNAJC1, ACAD9, THAP12, ZNF821,
DPM2, ITPR1, HIF1AN, MCCC2, ARMC2, SLC25A18, SIRAL1, PRKCI, SOCS2, GON4L, TRIP4, PRCD, PLAA, RFXANK, EIF4A3, CAMTA1, SIRT5, TUBB2B, DCPH1, GGCX, ZNF433, DGKG, DNAJB6, RHOJ, CYP21A2,
MARCHF2, OGFR, PUM3, SEMA4C, ZNF28, ACAA1, RHOBTB2, GTF3C3, FOXA2, NAA20, TPH2, TRPT1, PPFIA3, CFAP54, CHPF2, DOC2A, EYA3, VASN, EIF4G2, GLB1L, DRC10, HK2, LIPE, FSD1, MRFAP1,
CRADD, FAM162A, ADAMTSL5, MED8, IL1RAP, TXNIP, ZNF891, ADAM15, GOLGA4, RAB26, ELMOD3, ZCCHC17, UBE2D3, RAP1B, PEX11A, CAPZB, AHSG, ZNF429, NPL, OCLN, MGAT4A, ARL10, SLX4, ELOC, INO80D,
AGK, CCNL2, WDR18, SSR2, FAM117B, EEF2K, FLII, RAD18, KIF20B, MRRF, UBE2H, DENND1C, EGR2, FKSG59, TGFA, CHRAC1, PIK3R4, PDZK1, LHX3, SLC38A11, APOC1, KNG1, ZNF451, SUB1, RNF115,
ZNF175, RPS9, CCNB2, ANKLE2, FMO5, AFG3L2, RNPS1, DTYMK, NR2E1, MOGAT2, SCO1, NPAT, LIMS1, TMEM205, ATIC, HNRNPL, SLC22A7, ROGDI, PEX26, SLC7A6OS, PMF1, ARID1A, CDCA8, LTBP3, FGD6,
B4GALT6, ALG10B, KRT15, COX15, ZNF155, APMAP, MRPL14, KRTAP3-1, CD19, USP39, SLCO4A1, NDUFA12, ANG, GRWD1, LIN54, BLOC1S5, RAB43, SURF4, PABIR1, RFC2, AFAP1L1, CFAP96, BMP4, TDRP, SCAMP4,
SUMO1, RNF103, BCORL1, ZFPL1, CST9, HADHA, MGRN1, CCNL1, ZNF148, G6PD, BSCL2, RPS7, ANAPC2, CALB2, FRS3, FOXK2, SSR4, MISO1, ZNF417, DDC, GSTO1, NIP7, GLRA1, CACNA1A, C1QTNF1,
CEP128, FAM227B, PMPCA, MAP1LC3B, INO80E, LGI4, KLF13, PPP1R16A, MRPL3, SNRPG, EP400P1, MARCHF4, ASAH2B, INPPL1, FYN, ARHGAP22, INTS13, EAPP, ZNF511, PIGBOS1, TENT2, FANCM, ACACB, RTTN, ZNF791,
CD46, SDHAF2, PPP3R1, RHOQ, ZFX, DDX42, MBOAT7, ZNF267, MRPL39, SRBD1, RACK1, P2RX5, NIF3L1, MELTF, PTGDR2, FBXO43, DACT3, DIAPH3, TOMM40, SRCIN1, MAMDC2, VPS25, UGP2, GALE, NOMO2,
TM2D2, PGBD2, ACER2, PFN1, DDIAS, TRIM39, ESYT1, DDX5, RBKS, SRARP, GSE1, NOLC1, ZNF664, RPN2, PTTG1IP, PLXNB3, ERMARD, FIGN, CLPTM1L, LDHD, CHD1L, TSSC4, XRCC4, AK2, ZNF792,
MMP24OS, DNAJC28, LAMTOR5, GTF3C5, CHMP6, TMTC4, DGKQ, POLR1B, ELP1, NPDC1, IRF2BPL, INKA1, CPOX, PI4KB, GTF2H4, UROD, ZW10, BAX, PPFIBP2, KDM7A, SF1, CARMIL2, ENO3, NFKBID, WDR43,
HILPDA, TOP3B, GOLGA8A, ZNF875, SMIM24, SDHAF3, ADGRG6, DECR2, ACTG1, GEMIN6, MAZ, TSFM, FANCD2, FARSA, RNF128, GTF2H1, USP34, NBAS, TM7SF3, FUT8, UBE2M, NUMA1, TRAPPC9, CYP2J2, CDKAL1,
CASP3, ANKHD1, ZFP41, BRWD3, E2F2, IDH3G, FBXL13, SCN8A, USH1G, ZNF280C, NAT10, TPM3, ARHGEF28, THAP8, UBAP2L, OGA, GTPBP2, TBC1D5, CBFA2T3, RIN1, RNMT, CSTF2T, EP400, GRB7, RXFP4,
ISLR2, GSDMD, GGA2, ESAM, VIL1, BCL9, TMED2, POLR3D, TNFRSF10C, XPNPEP1, DAZAP1, NUDT4B, DGKH, CEBPD, PRKCZ, SHC1, CENPH, VPS52, PRDX1, RILP, HS3ST3B1, PUF60, EPM2A, ILF2, FKBP1A,
ZNF503, FAXDC2, PRR5, PRSS57, SLC7A5, LCK, TSPAN6, RALA, UNC13A, MCFD2, SLC12A6, IP6K2, ZCCHC9, RPL27A, SMAD4, FHL3, ZNF550, CELSR3, DTD1, RABIF, PACSIN3, UNC119, ZNF468, FBF1, RANBP10,
ZNF786, SEC31A, DTNB, MSL1, ACP1, PISD, CRY1, TEAD2, PRAG1, USP12, ALG10, TYMS, BRD9, LBHD1, MRPL2, ALKBH8, PPFIBP1, UGT2B4, RNF215, MIXL1, UBR3, ACSS1, RUFY3, PNKP, MIMS2,
AMIGO1, SLC2A14, CARHSP1, NAPG, VDAC3, CKAP5, PLEKHB1, UBE3D, PLCL1, MED12, UTP23, ANKRD13A, NKX3-1, SAE1, CHKA, ADAP1, ABI2, WDR31, NXN, PAQR4, TONSL, CIMAP3, TMEM242, PNPLA6, CBLN3,
NDUFAF3, CASTOR3P, NLRX1, ARTN, PLEKHH3, TENT4B, C1QTNF8, LMAN2, STIP1, PYY, HSPA5, PACSIN2, EIF3I, MVB12A, SLC6A4, COA3, C8G, DDX27, DMTF1, EEF2, ENO2, TNFRSF13C, PEX5, CPSF1, PCGF2,
ZNF555, BLVRA, ZCCHC14, EIF2B4, NPC2, SRSF9, PHPT1, TBC1D20, ADGRB3, ZNF625-ZNF20, RCOR2, MAGEF1, TSNAX, SFN, CCPG1, ERN1, ZSCAN20, UBTF, MTHFSD, VPS41, GTF2H2C, TENT5B, HCFC2, SHFL, CORO1C,
MIB2, CFAP61, NRP1, RFX1, ATXN2, MOSMO, OSBP, SYS1, RPL14, ARRB1, WSB2, PLXNB1, MRNIP, KLC4, LONP1, LYAR, MROH1, SH3BGR, TPRA1, DPCD, PTDSS1, HSPH1, DUSP16, PCGF1, LGALS7
